# negative regulation of blood vessel endothelial cell migration

Organism: Homo sapiens
Source: Gene Ontology annotations
Aspect: biological process
Evidence codes: IDA direct assay; IEA electronic annotation; IGI genetic interaction; IMP mutant phenotype; ISS sequence or structural similarity; NAS non-traceable author statement; TAS traceable author statement

Any process that stops, prevents, or reduces the frequency, rate or extent of the migration of the endothelial cells of blood vessels.

Genes annotated directly (41):
- MIR152 (microRNA 152): involved in, IDA PMID:24813629
- GDF2 (growth differentiation factor 2): involved in, TAS PMID:20406889
- GADD45A (growth arrest and DNA damage inducible alpha): involved in, IMP PMID:23329839; IEA
- VASH1 (vasohibin 1): involved in, IDA PMID:15467828
- TGFB1 (transforming growth factor beta 1): involved in, IDA PMID:18555217
- HMGB1 (high mobility group box 1): involved in, IDA PMID:23148224
- CSNK2B (casein kinase 2 beta): involved in, IDA PMID:19592636
- ANGPT2 (angiopoietin 2): involved in, IDA PMID:9660821
- MIR24-1 (microRNA 24-1): acts upstream of, IDA (part of sprouting angiogenesis) PMID:21788589
- THBS1 (thrombospondin 1): involved in, IDA PMID:18555217
- RGCC (regulator of cell cycle): involved in, IDA PMID:19652095
- MIR15B (microRNA 15b): acts upstream of, IMP (part of negative regulation of wound healing; results in movement of endothelial cell of umbilical vein) PMID:23688497 | involved in, IDA (results in movement of endothelial cell of umbilical vein) PMID:28254819
- MIR200B (microRNA 200b): acts upstream of, IMP (results in movement of microvascular endothelial cell; occurs in dermis; part of negative regulation of vascular wound healing) PMID:22499991 | involved in, IDA (occurs in microvascular endothelial cell) PMID:21081489
- MIR10A (microRNA 10a): involved in, ISS
- MIR92A1 (microRNA 92a-1): involved in, IDA (part of negative regulation of sprouting angiogenesis) PMID:19460962
- MIR212 (microRNA 212): involved in, IMP (part of transforming growth factor beta receptor signaling pathway) PMID:25217442
- AGTR2 (angiotensin II receptor type 2): involved in, NAS PMID:15710780
- MIR505 (microRNA 505): involved in, IDA (results in movement of endothelial cell of umbilical vein; results in movement of brain microvascular endothelial cell) PMID:25449503
- MIR193A (microRNA 193a): involved in, ISS (occurs in myocardium; results in movement of microvascular endothelial cell)
- MIR133B (microRNA 133b): involved in, IDA (results in movement of endothelial cell of umbilical vein) PMID:26790441
- MIR204 (microRNA 204): involved in, IDA PMID:28901393
- MIR137 (microRNA 137): involved in, IDA PMID:24927112
- MECP2 (methyl-CpG binding protein 2): involved in, IDA (results in movement of endothelial cell of umbilical vein) PMID:23960241
- APOE (apolipoprotein E): involved in, IDA PMID:9685360
- MIR640 (microRNA 640): involved in, IDA (part of cellular response to hydrogen sulfide) PMID:26879375
- HRG (histidine rich glycoprotein): involved in, ISS
- ACVRL1 (activin A receptor like type 1): involved in, IMP PMID:19592636
- ATP2B4 (ATPase plasma membrane Ca2+ transporting 4): involved in, IDA (occurs in endothelial cell of umbilical vein) PMID:25147342; IEA
- PPARG (peroxisome proliferator activated receptor gamma): involved in, IDA (part of angiogenesis; part of inflammatory response) PMID:28566713
- FGF2 (fibroblast growth factor 2): involved in, IDA PMID:18555217
- MIRLET7B (microRNA let-7b): acts upstream of, IMP (occurs in pulmonary artery endothelial cell) PMID:24978044
- MIR132 (microRNA 132): involved in, IDA (results in movement of endothelial cell of umbilical vein) PMID:24924687
- MIR503 (microRNA 503): involved in, IGI with RNAcentral:URS00000F0F49_9606 (results in movement of pulmonary artery endothelial cell) PMID:23263626
- JUP (junction plakoglobin): involved in, IGI with RNAcentral:URS00005A31EB_9606 (results in movement of endothelial cell of umbilical vein) PMID:28115160
- MIR424 (microRNA 424): involved in, IGI with RNAcentral:URS00000F6E49_9606 (results in movement of pulmonary artery endothelial cell) PMID:23263626
- MIR129-1 (microRNA 129-1): involved in, IDA (results in movement of endothelial cell of umbilical vein) PMID:26790441
- MEF2C (myocyte enhancer factor 2C): involved in, IGI with RNAcentral:URS000001C659_9606, RNAcentral:URS000075BB59_9606 (results in movement of endothelial cell of umbilical vein) PMID:26184978
- TNF (tumor necrosis factor): involved in, IDA (part of negative regulation of vascular wound healing; results in movement of microvascular endothelial cell; occurs in dermis) PMID:22499991
- ANGPT4 (angiopoietin 4): involved in, IDA PMID:16790085
- MIR492 (microRNA 492): involved in, IDA PMID:23802567
- MIR101-1 (microRNA 101-1): acts upstream of, IDA (occurs in endothelial cell of umbilical vein) PMID:31934175

Complexes and other annotated entities (1):
- hsa-miR-155-5p: involved in, IDA (results in movement of blood vessel endothelial cell) PMID:21310411

Further genes annotated to more specific terms (40):
CARD10, DLL4, HDAC5, ITGB1BP1, KLF4, MAP2K5, MEOX2, MIR146A, MIR149, MIR15A, MIR16-1, MIR196A1, MIR199A1, MIR19B1, MIR200C, MIR205, MIR206, MIR20A, MIR22, MIR221, MIR2355, MIR26A1, MIR29C, MIR320A, MIR329-1,
MIR361, MIR410, MIR483, MIR494, MIR495, MIR497, MIR885, MIRLET7A1, MMRN2, NOTCH1, PDCD10, RHOA, SPRED1, STARD13, TBXA2R

Identifier: GO:0043537
Synonyms: down regulation of blood vessel endothelial cell migration; down-regulation of blood vessel endothelial cell migration; downregulation of blood vessel endothelial cell migration
Parent terms: is a negative regulation of endothelial cell migration; is a regulation of blood vessel endothelial cell migration
Regulates: negatively regulates blood vessel endothelial cell migration
Child terms with annotated genes: negative regulation of cell migration involved in sprouting angiogenesis (44)
